NONMMUG017076
Mus musculus, miEAA, NPInter mature

microRNAs (24):
- mmu-miR-3085-3p
- mmu-miR-532-5p
- mmu-miR-381-3p
- mmu-miR-293-5p
- mmu-miR-292a-5p
- mmu-miR-6339
- mmu-miR-149-5p
- mmu-miR-6386
- mmu-miR-876-5p
- mmu-miR-1197-3p
- mmu-miR-489-3p
- mmu-miR-760-3p
- mmu-miR-290a-5p
- mmu-miR-28a-5p
- mmu-miR-590-5p
- mmu-miR-219a-5p
- mmu-miR-433-3p
- mmu-miR-708-5p
- mmu-miR-3064-5p
- mmu-miR-425-5p
- mmu-miR-340-5p
- mmu-miR-539-3p
- mmu-miR-485-5p
- mmu-miR-493-3p
